Gene list: hsa-miR-1471
Species: Homo sapiens
Database: Harmonizome dataset TargetScan Predicted Nonconserved microRNA Targets
Description: microRNA 1471. microRNAs (miRNAs) are short (20-24 nt) non-coding RNAs that are involved in post-transcriptional regulation of gene expression in multicellular organisms by affecting both the stability and translation of mRNAs. miRNAs are transcribed by RNA polymerase II as part of capped and polyadenylated primary transcripts (pri-miRNAs) that can be either protein-coding or non-coding. The primary transcript is cleaved by the Drosha ribonuclease III enzyme to produce an approximately 70-nt stem-loop precursor miRNA (pre-miRNA), which is further cleaved by the cytoplasmic Dicer ribonuclease to generate the mature miRNA and antisense miRNA star (miRNA*) products. The mature miRNA is incorporated into a RNA-induced silencing complex (RISC), which recognizes target mRNAs through imperfect base pairing with the miRNA and most commonly results in translational inhibition or destabilization of the target mRNA. The RefSeq represents the predicted microRNA stem-loop. [provided by RefSeq, Sep 2009] (NCBI Entrez Gene Database, 100302126)
Link: http://www.targetscan.org/cgi-bin/targetscan/vert_70/targetscan.cgi?mirg=hsa-miR-1471
Set type: microRNA
Association: target gene-microRNA associations predicted using nonconserved miRNA seed sequences
Measurement: association by computational motif search

Genes (40):
- EXOC3 (exocyst complex component 3)
- KLK9 (kallikrein related peptidase 9)
- PAK6-AS1 (PAK6 antisense RNA 1)
- PCSK6 (proprotein convertase subtilisin/kexin type 6)
- CLN6 (CLN6 transmembrane ER protein)
- ZSCAN25 (zinc finger and SCAN domain containing 25)
- SYNM (synemin)
- CDIPT (CDP-diacylglycerol--inositol 3-phosphatidyltransferase)
- ZNF746 (zinc finger protein 746)
- RHOD (ras homolog family member D)
- SEMA4C (semaphorin 4C)
- POU4F1 (POU class 4 homeobox 1)
- YBEY (ybeY metalloendoribonuclease)
- HOXD9 (homeobox D9)
- NSD2 (nuclear receptor binding SET domain protein 2)
- MYO6 (myosin VI)
- PMM2 (phosphomannomutase 2)
- TSPAN33 (tetraspanin 33)
- SPG7 (SPG7 matrix AAA peptidase subunit, paraplegin)
- IL17RA (interleukin 17 receptor A)
- OSM (oncostatin M)
- TPRG1L (tumor protein p63 regulated 1 like)
- GTPBP10 (GTP binding protein 10)
- RNF4 (ring finger protein 4)
- ATP6AP1 (ATPase H+ transporting accessory protein 1)
- RHOF (ras homolog family member F, filopodia associated)
- SETD1B (SET domain containing 1B, histone lysine methyltransferase)
- IGF1 (insulin like growth factor 1)
- EEF2 (eukaryotic translation elongation factor 2)
- CHRNA4 (cholinergic receptor nicotinic alpha 4 subunit)
- CCDC140 (CCDC140 long non-coding RNA)
- PHGDH (phosphoglycerate dehydrogenase)
- OR2W5 (olfactory receptor family 2 subfamily W member 5 (gene/pseudogene))
- ZNF500 (zinc finger protein 500)
- BCLAF3 (BCLAF1 and THRAP3 family member 3)
- METAP1D (methionyl aminopeptidase type 1D, mitochondrial)
- TMEM94 (transmembrane protein 94)
- MICOS10-NBL1 (MICOS10-NBL1 readthrough)
- SLC8A2 (solute carrier family 8 member A2)
- NBL1 (NBL1, DAN family BMP antagonist)
